Tomato yellow leaf curl virus - [Murcia]: curated Gene Ontology annotations
Source: UniProt-GOA
Evidence codes: ISS sequence or structural similarity

host cell cytoplasm (cellular component, GO:0030430)
- C2 (Transcriptional activator protein): located in, ISS

host cell nucleus (cellular component, GO:0042025)
- C2: located in, ISS
